GO term: interleukin-22 binding
Species: Mus musculus
Database: Gene Ontology annotations
Description: Binding to interleukin-22.
Identifier: GO:0042017
Synonyms: IL-22 binding
Parent terms: is a cytokine binding
Aspect: molecular function
Evidence codes: IEA electronic annotation; ISO sequence orthology

Genes annotated directly (1):
- Il22ra2 (interleukin 22 receptor, alpha 2): enables, IEA; ISO
